# Gastrointestinal_mucosa

Organism: Homo sapiens
Source: Enrichr library Jensen TISSUES
Set type: genes or proteins expressed in a tissue or cell type
Resource: http://tissues.jensenlab.org/

Genes (14):
PTGS2 GCG ATP12A CDH3 CCK GAST SST CD79A HSA-LET-7G-3P MLN SCT ATP4A TFF3 TFF2
